regulation of lymphocyte migration
Sus scrofa, Gene Ontology annotations

Any process that modulates the frequency, rate or extent of lymphocyte migration.

Identifier: GO:2000401
Parent terms: is a regulation of mononuclear cell migration
Regulates: regulates lymphocyte migration
Child terms with annotated genes: regulation of lymphocyte chemotaxis (12); negative regulation of lymphocyte migration (10); positive regulation of lymphocyte migration (19); regulation of T cell migration (23)
Aspect: biological process
Evidence codes: IEA electronic annotation

Genes annotated directly (3):
- GCSAM (germinal center associated signaling and motility): involved in, IEA
- GCSAML (germinal center associated signaling and motility like): involved in, IEA
- STK10 (serine/threonine kinase 10): involved in, IEA

Further genes annotated to more specific terms (32):
- CCR2 (C-C motif chemokine receptor 2)
- AIRE (autoimmune regulator)
- PADI2 (peptidyl arginine deiminase 2)
- ITGB3 (integrin subunit beta 3)
- CCL2 (chemokine (C-C motif) ligand 2)
- RHOA (ras homolog family member A)
- OXSR1 (oxidative stress responsive kinase 1)
- KLRK1 (killer cell lectin like receptor K1)
- JAM2 (junctional adhesion molecule 2)
- AIF1 (allograft inflammatory factor 1)
- ADAM10 (ADAM metallopeptidase domain 10)
- PTK2B (protein tyrosine kinase 2 beta)
- ASCL2 (achaete-scute family bHLH transcription factor 2)
- CCL3L1 (chemokine (C-C motif) ligand 3-like 1)
- CD69 (CD69 molecule)
- APOD (apolipoprotein D)
- MIA3 (MIA SH3 domain ER export factor 3)
- XCL1 (chemokine (C motif) ligand 1)
- DOCK8 (dedicator of cytokinesis 8)
- P4HB (prolyl 4-hydroxylase subunit beta)
- APP (amyloid beta precursor protein)
- MADCAM1 (mucosal vascular addressin cell adhesion molecule 1)
- SPN (sialophorin)
- ADTRP (androgen dependent TFPI regulating protein)
- RIPK3 (receptor interacting serine/threonine kinase 3)
- ABL1 (ABL proto-oncogene 1, non-receptor tyrosine kinase)
- ADAM17 (ADAM metallopeptidase domain 17)
- WNK1 (WNK lysine deficient protein kinase 1)
- LRCH1 (leucine rich repeats and calponin homology domain containing 1)
- IL27RA (interleukin 27 receptor subunit alpha)
- GPR15LG (G protein-coupled receptor 15 ligand)
- WNT5A (Wnt family member 5A)
